# BL663 (RFC3)

Organism: Homo sapiens
Source: Harmonizome dataset NURSA Protein Complexes
Set type: protein complex
Association: protein-protein complex associations by identification of protein in complex recovered using IP-MS
Measurement: protein complex by immuno-precipitation followed by mass spectrometry

Genes (94):
- ABHD14B (abhydrolase domain containing 14B)
- ACLY (ATP citrate lyase)
- ACTG1 (actin gamma 1)
- AP3S1 (adaptor related protein complex 3 subunit sigma 1)
- ATRIP (ATR interacting protein)
- CCAR2 (cell cycle and apoptosis regulator 2)
- CCDC6 (coiled-coil domain containing 6)
- CCT2 (chaperonin containing TCP1 subunit 2)
- CCT4 (chaperonin containing TCP1 subunit 4)
- CFL2 (cofilin 2)
- CNPY2 (canopy FGF signaling regulator 2)
- COPG1 (coat protein complex I subunit gamma 1)
- DARS1 (aspartyl-tRNA synthetase 1)
- DDX17 (DEAD-box helicase 17)
- DDX39A (DExD-box helicase 39A)
- DDX5 (DEAD-box helicase 5)
- DYNC1H1 (dynein cytoplasmic 1 heavy chain 1)
- EEF1A1 (eukaryotic translation elongation factor 1 alpha 1)
- EEF1A2 (eukaryotic translation elongation factor 1 alpha 2)
- EIF4G2 (eukaryotic translation initiation factor 4 gamma 2)
- ENO1 (enolase 1)
- EXOSC10 (exosome component 10)
- EXOSC2 (exosome component 2)
- FHL3 (four and a half LIM domains 3)
- GAPDH (glyceraldehyde-3-phosphate dehydrogenase)
- GPI (glucose-6-phosphate isomerase)
- GTF2I (general transcription factor IIi)
- HCFC1 (host cell factor C1)
- HNRNPM (heterogeneous nuclear ribonucleoprotein M)
- HNRNPU (heterogeneous nuclear ribonucleoprotein U)
- HSP90AA1 (heat shock protein 90 alpha family class A member 1)
- HSP90AB1 (heat shock protein 90 alpha family class B member 1)
- HSPA1B (heat shock protein family A (Hsp70) member 1B)
- HSPA2 (heat shock protein family A (Hsp70) member 2)
- HSPA4 (heat shock protein family A (Hsp70) member 4)
- HSPA5 (heat shock protein family A (Hsp70) member 5)
- HSPA6 (heat shock protein family A (Hsp70) member 6)
- HSPA8 (heat shock protein family A (Hsp70) member 8)
- HSPD1 (heat shock protein family D (Hsp60) member 1)
- KPNA2 (karyopherin subunit alpha 2)
- KPNB1 (karyopherin subunit beta 1)
- LDHB (lactate dehydrogenase B)
- LMNA (lamin A/C)
- MAD1L1 (mitotic arrest deficient 1 like 1)
- MATR3 (matrin 3)
- MCM7 (minichromosome maintenance complex component 7)
- MSH2 (mutS homolog 2)
- MTREX (Mtr4 exosome RNA helicase)
- NBN (nibrin)
- NDRG1 (N-myc downstream regulated 1)
- NIBAN2 (niban apoptosis regulator 2)
- NPM1 (nucleophosmin 1)
- NUCLEOLIN (nucleolin multifunctional protein)
- PARP1 (poly(ADP-ribose) polymerase 1)
- PCNA (proliferating cell nuclear antigen)
- PDS5A (PDS5 cohesin associated factor A)
- PFKP (phosphofructokinase, platelet)
- PFN1 (profilin 1)
- PKM (pyruvate kinase M1/2)
- PLIN3 (perilipin 3)
- POLD1 (DNA polymerase delta 1, catalytic subunit)
- POLDIP3 (DNA polymerase delta interacting protein 3)
- PPIA (peptidylprolyl isomerase A)
- PSMA1 (proteasome 20S subunit alpha 1)
- PSMD14 (proteasome 26S subunit, non-ATPase 14)
- RANGAP1 (Ran GTPase activating protein 1)
- RPL10A (ribosomal protein L10a)
- RPLP0 (ribosomal protein lateral stalk subunit P0)
- RUVBL1 (RuvB like AAA ATPase 1)
- RUVBL2 (RuvB like AAA ATPase 2)
- SFPQ (splicing factor proline and glutamine rich)
- SH3GL1 (SH3 domain containing GRB2 like 1, endophilin A2)
- SMARCC2 (SWI/SNF related BAF chromatin remodeling complex subunit C2)
- SNRPE (small nuclear ribonucleoprotein polypeptide E)
- SOD1 (superoxide dismutase 1)
- TAF4 (TATA-box binding protein associated factor 4)
- TAGLN2 (transgelin 2)
- TAGLN3 (transgelin 3)
- TALDO1 (transaldolase 1)
- TARDBP (TAR DNA binding protein)
- TFIP11 (tuftelin interacting protein 11)
- TKT (transketolase)
- TRIM28 (tripartite motif containing 28)
- TUBA3E (tubulin alpha 3e)
- TUBB (tubulin beta class I)
- TUBB2A (tubulin beta 2A class IIa)
- TUBB4B (tubulin beta 4B class IVb)
- TUBB6 (tubulin beta 6 class V)
- UBA52 (ubiquitin A-52 residue ribosomal protein fusion product 1)
- VCL (vinculin)
- VIM (vimentin)
- VPS26A (VPS26 retromer complex component A)
- XRCC6 (X-ray repair cross complementing 6)
- YWHAQ (tyrosine 3-monooxygenase/tryptophan 5-monooxygenase activation protein theta)
